# aorta smooth muscle tissue morphogenesis

Organism: Canis lupus familiaris
Source: Gene Ontology annotations
Aspect: biological process
Evidence codes: IEA electronic annotation

The process in which the structure of the smooth muscle tissue surrounding the aorta is generated and organized. An aorta is an artery that carries blood from the heart to other parts of the body.

Genes annotated directly (3):
- EFEMP2 (EGF containing fibulin extracellular matrix protein 2): involved in, IEA
- MYLK (myosin light chain kinase): involved in, IEA
- PROX1 (prospero homeobox 1): involved in, IEA

Identifier: GO:0060414
Parent terms: is a muscle tissue morphogenesis; part of aorta morphogenesis; part of smooth muscle tissue development
